Organism: Oryza sativa
Source: Plant Cell Marker DataBase
Tissue: flower

Markers, experimental evidence (2):
- LOC4332059 (MADS-box transcription factor 1-like): PMID 31806675
- LOC4330328 (MADS-box transcription factor 6-like): PMID 31806675

Cell type: lodicule, flower
Plant Ontology: PO:0009036
